T61-Colon Male 4W
Rattus norvegicus, Enrichr library MoTrPAC 2023

Set type: genes responding to endurance training in rat tissues
Resource: https://motrpac-data.org/

Up-regulated or higher (7):
- AC094348.3
- Gga2 (golgi associated, gamma adaptin ear containing, ARF binding protein 2)
- Katnal1 (katanin catalytic subunit A1 like 1)
- Npy (neuropeptide Y)
- Rpl39l1 (ribosomal protein L39 like 1)
- Smarcb1 (SWI/SNF related BAF chromatin remodeling complex subunit B1)
- Syne4 (spectrin repeat containing nuclear envelope family member 4)
